# Endothelial cell, Undefined, Colorectal Cancer (circulating)

Organism: Homo sapiens
Source: CellMarker 2.0
Tissue: Undefined
Condition: Colorectal Cancer (circulating)

Marker genes (5):
- CD34 (CD34 molecule): review (PMID 25591800)
- MCAM (melanoma cell adhesion molecule): reported as CD146; review (PMID 25591800)
- PECAM1 (platelet and endothelial cell adhesion molecule 1): reported as CD31; review (PMID 25591800)
- PROM1 (prominin 1): reported as CD133; review (PMID 25591800)
- PTPRC (protein tyrosine phosphatase receptor type C): reported as CD45; review (PMID 25591800)

Cell Ontology: CL:0000115
Papers: Circulating endothelial cells and their subpopulations: role as predictive biomarkers in antiangiogenic therapy for colorectal cancer. Clinical colorectal cancer 2015 (PMID 25591800)
